# KB-1836B5.1

Organism: Homo sapiens
Source: miEAA, NPInter mature

microRNAs (1):
hsa-miR-106a-3p
